Gene list: FACIAL EMOTION RECOGNITION (SAD FACES)
Species: Homo sapiens
Database: Enrichr library GWAS Catalog 2025
Set type: genes mapped to variants associated with a trait
Resource: https://www.ebi.ac.uk/gwas

Genes (22):
- ZKSCAN5 (zinc finger with KRAB and SCAN domains 5)
- ZBED8L (ZBED8 like)
- CPSF4 (cleavage and polyadenylation specific factor 4)
- PTCD3 (pentatricopeptide repeat domain 3)
- IMMT (inner membrane mitochondrial protein)
- CHN2 (chimerin 2)
- PRR15 (proline rich 15)
- ARPC1B (actin related protein 2/3 complex subunit 1B)
- PDAP1 (PDGFA associated protein 1)
- ATP5MF (ATP synthase membrane subunit f)
- KPNA7 (karyopherin subunit alpha 7)
- REEP1 (receptor accessory protein 1)
- ARPC1A (actin related protein 2/3 complex subunit 1A)
- WIPF3 (WAS/WASL interacting protein family member 3)
- ZNF394 (zinc finger protein 394)
- BUD31 (BUD31 spliceosome associated protein)
- POLR1A (RNA polymerase I subunit A)
- MRPL35 (mitochondrial ribosomal protein L35)
- SMURF1 (SMAD specific E3 ubiquitin protein ligase 1)
- PTCD1 (pentatricopeptide repeat domain 1)
- ZNF789 (zinc finger protein 789)
- MYH16 (myosin heavy chain 16)
